microRNA set: protein poly-ADP-ribosylation (GO:0070212)
Species: Rattus norvegicus
Database: miEAA, GO Annotations indirect mature

microRNAs (2):
rno-miR-7b, rno-miR-7a-5p
